Naevus flammeus of the eyelid
Homo sapiens, DisGeNET, all sources

UMLS: C1854409
Class: Finding

Score 0.1 to 0.3 (6):
DVL1 DVL3 FZD2 WNT5A PUF60 DIS3L2
